Organism: Danio rerio
Source: FishEnrichr library KEGG 2019
Set type: genes taking part in a curated pathway

Genes (185):
map2k2a, atp6v1c1a, eif4e1c, sec13, fzd9a, strada, prkcbb, igf1, ptenb, ulk1b, ins, dvl1b, akt2, pdpk1b, akt3a, pik3cb, grb10b, akt1, wnt8a, mapkap1, sos1, insrb, rhocb, wnt7bb, eif4e2,
igf1ra, wnt6a, pik3ca, zgc:153713, lamtor1, skp2, fzd8a, rps6kal, lrp5, sos2, wnt3, wnt7ba, braf, rps6kb1a, slc7a5, nprl2, deptor, pik3r1, prr5a, atp6v1ab, insra, ddit4, atp6v1g1, atp6v1aa, rps6ka3b,
hrasb, mlst8, zgc:158423, wnt11, mtor, wnt16, rragcb, mios, lamtor4, rps6ka1, raf1b, atp6v1d, rragd, ulk2, rhoac, lamtor5, tsc1a, wdr59, telo2, wnt2ba, pik3r3b, gsk3aa, mapk1, wnt1, zgc:55558,
tbc1d7, slc38a9, slc3a2b, prkcaa, hrasa, map2k1, pik3r2, tti1, atp6v1f, fzd4, wnt4, lamtor3, lrp6, cab39l, ulk1a, fzd5, seh1l, eif4e2rs1, kras, map2k2b, nras, rps6, fzd2, fzd9b, wnt5b,
dvl3a, rheb, fzd3a, rptor, flcn, tsc2, clip1a, wnt9b, rnf152, sesn2, rps6ka3a, eif4ebp1, tnfrsf1a, dvl2, castor2, wnt10a, gsk3ba, atp6v1h, cab39l1, rhoaa, tsc1b, insb, prkaa1, wnt2bb, rragca,
fzd1, stradb, fzd3b, ikbkb, grb2b, wnt7aa, wdr24, cab39, raf1a, akt1s1, tnfa, atp6v1e1b, fzd7a, dvl3, prkcba, atp6v1b2a, grb2a, irs1, rps6kb1b, dvl1a, wnt10b, eif4ba, eif4ea, atp6v1c1b, wnt6b,
prkaa2, fzd7b, pik3cd, chuk, rictorb, atp6v1b2b, wnt8b, fzd8b, depdc5, sgk2b, rhebl1, ptena, akt2l, prkcab, sgk1, fzd10, mapk3, igf1rb, wnt5a, wnt9a, rps6ka2, rraga, nprl3, stk11, fzd6,
akt3b, wnt3a, slc3a2a, eif4bb, lamtor2, prkcg, castor1, rhoab, prr5b, fnip1

Gene set: mTOR signaling pathway
